GO term: carbamoyl-phosphate synthase (ammonia) activity
Species: Drosophila melanogaster
Database: Gene Ontology annotations
Description: Catalysis of the reaction: 2 ATP + hydrogencarbonate + NH4+ = 2 ADP + carbamoyl phosphate + 2 H+ + phosphate.
Identifier: GO:0004087
Synonyms: carbamoyl phosphate synthase (ammonia) activity
Parent terms: is a ligase activity, forming carbon-nitrogen bonds
Aspect: molecular function
Evidence codes: IEA electronic annotation

Genes annotated directly (1):
- r (rudimentary): enables, IEA
